Organism: Homo sapiens
Source: DisGeNET, all sources
Class: Neoplastic Process

Score 0.3 or more (2):
CEBPA CD274

Score below 0.1, mostly text-mined (6):
TP53, BRCA1, PLK1, PTPA, MIR143, MARCHF11

Disease: Radiation-Induced Cancer
UMLS: C0751366
